# voltage-gated sodium channel activity involved in AV node cell action potential

Organism: Canis lupus familiaris
Source: Gene Ontology annotations
Aspect: molecular function
Evidence codes: IEA electronic annotation

Enables the transmembrane transfer of a sodium ion by a voltage-gated channel through the plasma membrane of an AV node cardiac muscle cell contributing to the depolarization phase of an action potential. A voltage-gated channel is a channel whose open state is dependent on the voltage across the membrane in which it is embedded.

Genes annotated directly (1):
- SCN5A (sodium voltage-gated channel alpha subunit 5): enables, IEA

Identifier: GO:0086060
Synonyms: voltage-gated sodium channel activity involved in atrioventricular node cardiac muscle cell action potential; voltage-gated sodium channel activity involved in AV node cardiac muscle cell action potential
Parent terms: is a voltage-gated sodium channel activity involved in cardiac muscle cell action potential
